Organism: Homo sapiens
Source: ChEA3 tissue library, prostate
Content: genes co-expressed with the factor in samples of this tissue

Co-expressed genes (300):
RAB3A, ADGRL1, PAK4, RTN4RL2, MID1IP1, POLDIP2, CCDC106, ABCD1, TNPO2, MAZ, ALOX15, REPIN1, MLLT1, GAMT, EEF1A2, SLC25A10, CDIPTOSP, MLST8, ECH1, CSAG3, CBS, ASPHD1, CLUH, ACY1, NEURL4,
GRK1, RAB1B, LA16C-60H5.7, PIK3R2, SYNE4, CHCHD10, RP11-496I2.5, TTLL12, GPI, PYCR1, POLD2, LONP1, TLE6, COQ9, PODXL2, NLRX1, RNF208, DIPK1B, YIF1B, FARSA, MPP2, MRPS2, MLF2, ATP13A1, ATP6V0E2,
LRFN1, LDHD, SLC25A11, CHERP, ELMO3, AKT1S1, MMP15, HNRNPL, POLR3H, PNMA6A, NR2F6, AHCY, CENPBD1P, FBXW9, NIPSNAP1, TUT1, U2AF2, IQANK1, TRAP1, NDUFV2P1, SLC39A3, NALF2, FKBP4, MAGEA2, WIZ,
FAM174C, NDUFB10, NXPH4, RCC1L, RNF187, RNF224, PRMT5, P3H4, TUBBP5, DGKQ, ADPRHL1, SCAMP4, SMIM45, EIF4G1, RAB26, CPNE7, ADM2, MDH2, POLRMTP1, WNT10B, LHX2, DNASE1L2, CDIP1, GOLGA2P8, NBEAP3,
ZNF598, SNAPC2, BRME1, PNPO, PACSIN1, HNRNPUL2-BSCL2, PRDX2, PIERCE1, FAM53C, ATP4B, MAGEA3, MYBBP1A, TKFC, GCSHP5, PCK2, ABCC6P1, DBNDD1, MPDU1, CENPBD2P, CLDND2, TGFBR3L, ZNF883, FNDC10, SEPTIN3, YWHAE,
RP11-555K2.2, EN2, CLPP, EEFSEC, ABCF3, SACK1H, GRINA, BTBD2, CPT1A, PPFIA3, HSD17B1P1, STK32C, PFKM, SMARCD2, GAS2L1, MAGEA6, FADS2, PRR7, MRPS27, LYPD8, SLC34A3, DIRAS1, GARIN5A, SAPCD2, FAM86C1P,
MESP2, CHMP6, TEX14BP, CSAG1, SGTA, NEIL2, POLR2E, MBLAC1, SMKR1, NPRL3, MPI, SLC25A1P5, ATIC, ADCK2, CCAR2, FAM86JP, OXLD1, FECH, UNC45A, AIFM1, ELAVL1, FOXRED2, CCDC86, PRPF19, ASNSP1,
PRDM12, EARS2, PTPA, OGDH, F12, TRIM28, IMP3, ZNF511, TBX1, PRRC2A, IL9RP3, PTGES2, PEX5, ACLY, VARS1, AP002414.1, STUB1, RUVBL1, MRPL12, MAPK15, ATP5F1D, AP1M2, ZNF232, SLC6A8, TSSK6,
SLC50A1, ABCB6, RHOXF1P1, PRPS1, SHMT1, TMEM161A, PCCB, RAB5C, ANTXRL, PGAP2, RBM15B, MAPK8IP1, TTYH2, AP1S1, EMC9, ECHS1, NSMF, APEH, HSD11B2, PNMA3, CTD-2583A14.9, MBOAT7, SF3A1, SMIM10L2A, ZNF174,
USP5, MAGEF1, ETV2, GABARAP, HAGHL, DDX28, NUP210, WSB2, COMT, ZDHHC4, DYRK1B, RASSF3, CBX6, KATNB1, LARP1, PSMD3, SRM, ISOC2, FZD9, TUBG1, CKMT1B, FLYWCH2, BRD3OS, EEF2KMT, ISL2,
MIF, HMBS, CENPN, ECHDC3, KIAA1191, ZBTB42, BCKDK, MRPL38, MRPL4, USP10, ATP5MF-PTCD1, RTL6, RNF26, IVD, MAST3, AOC2, THEM6, MYG1, CKB, METTL26, CYB561, ABCA2, PAICS, SCAF1, SHMT2,
CYSRT1, ERAL1, TSSK1A, AMHR2, CBX2, AARSD1, ACO2, SREBF1, RPS15, LARS2, TDH, ACADS, RP11-496H1.1, GATD3, GPR158, SPTBN5, SLC43A1, TBCD, CS, CICP16, PSKH1, MEPCE, NUDT19, GOT2, NETO1

Transcription factor: ZBTB45 (zinc finger and BTB domain containing 45)
